Organism: Mus musculus
Source: miEAA, NPInter mature

microRNAs (16):
- mmu-miR-135a-5p
- mmu-miR-135b-5p
- mmu-miR-149-5p
- mmu-miR-15a-5p
- mmu-miR-15b-5p
- mmu-miR-16-5p
- mmu-miR-1907
- mmu-miR-195a-5p
- mmu-miR-3064-5p
- mmu-miR-3085-3p
- mmu-miR-322-5p
- mmu-miR-497a-5p
- mmu-miR-503-5p
- mmu-miR-6342
- mmu-miR-6353
- mmu-miR-6419

microRNA set: NONMMUG013449
